# PMC3470785-NIHMS377161-supplement-3.pdf-600-GATA4 GATA4

Organism: Homo sapiens
Source: Enrichr library Rummagene transcription factors
Set type: gene sets mined from supplementary tables of open-access papers
Resource: https://rummagene.com/

Genes (54):
- DUS2 (dihydrouridine synthase 2)
- MRPS7 (mitochondrial ribosomal protein S7)
- KIR3DP1 (killer cell immunoglobulin like receptor, three Ig domains pseudogene 1)
- GMEB2 (glucocorticoid modulatory element binding protein 2)
- THOC6 (THO complex subunit 6)
- KIR3DL2 (killer cell immunoglobulin like receptor, three Ig domains and long cytoplasmic tail 2)
- KIR3DL1 (killer cell immunoglobulin like receptor, three Ig domains and long cytoplasmic tail 1)
- EPHB6 (EPH receptor B6)
- SPAG16 (sperm associated antigen 16)
- KIR2DL2 (killer cell immunoglobulin like receptor, two Ig domains and long cytoplasmic tail 2)
- HCCS (holocytochrome c synthase)
- RHCG (Rh family C glycoprotein)
- ETV4 (ETS variant transcription factor 4)
- KIR2DL5B (killer cell immunoglobulin like receptor, two Ig domains and long cytoplasmic tail 5B)
- KIR2DS3 (killer cell immunoglobulin like receptor, two Ig domains and short cytoplasmic tail 3)
- IRX3 (iroquois homeobox 3)
- ANGPT2 (angiopoietin 2)
- KIR2DS5 (killer cell immunoglobulin like receptor, two Ig domains and short cytoplasmic tail 5)
- GPR22 (G protein-coupled receptor 22)
- KIR2DS2 (killer cell immunoglobulin like receptor, two Ig domains and short cytoplasmic tail 2)
- RGR (retinal G protein coupled receptor)
- CA11 (carbonic anhydrase 11 (inactive))
- PLEKHH2 (pleckstrin homology, MyTH4 and FERM domain containing H2)
- CYP4F11 (cytochrome P450 family 4 subfamily F member 11)
- KIR2DL4 (killer cell immunoglobulin like receptor, two Ig domains and long cytoplasmic tail 4)
- KIR2DL1 (killer cell immunoglobulin like receptor, two Ig domains and long cytoplasmic tail 1)
- KIR3DL3 (killer cell immunoglobulin like receptor, three Ig domains and long cytoplasmic tail 3)
- VAV3 (vav guanine nucleotide exchange factor 3)
- PTPRE (protein tyrosine phosphatase receptor type E)
- TCEAL5 (transcription elongation factor A like 5)
- CD5 (CD5 molecule)
- HIP1 (huntingtin interacting protein 1)
- ANKRD26 (ankyrin repeat domain 26)
- KIR2DP1 (killer cell immunoglobulin like receptor, two Ig domains pseudogene 1)
- FAAP20 (FA core complex associated protein 20)
- JAG1 (jagged canonical Notch ligand 1)
- TCEAL3 (transcription elongation factor A like 3)
- MTERF2 (mitochondrial transcription termination factor 2)
- CBX6 (chromobox 6)
- HSPB6 (heat shock protein family B (small) member 6)
- CYP4F2 (cytochrome P450 family 4 subfamily F member 2)
- GPR39 (G protein-coupled receptor 39)
- ERBB2 (erb-b2 receptor tyrosine kinase 2)
- IGSF11 (immunoglobulin superfamily member 11)
- AP2M1 (adaptor related protein complex 2 subunit mu 1)
- KIR2DL5A (killer cell immunoglobulin like receptor, two Ig domains and long cytoplasmic tail 5A)
- KIR2DS4 (killer cell immunoglobulin like receptor, two Ig domains and short cytoplasmic tail 4 (gene/pseudogene))
- CYP4F12 (cytochrome P450 family 4 subfamily F member 12)
- KIR3DS1 (killer cell immunoglobulin like receptor, three Ig domains and short cytoplasmic tail 1)
- LMX1A (LIM homeobox transcription factor 1 alpha)
- KIR2DS1 (killer cell immunoglobulin like receptor, two Ig domains and short cytoplasmic tail 1)
- KIR2DL3 (killer cell immunoglobulin like receptor, two Ig domains and long cytoplasmic tail 3)
- CHCHD5 (coiled-coil-helix-coiled-coil-helix domain containing 5)
- VPS37B (VPS37B subunit of ESCRT-I)

Study: PMC3470785
